GO term: negative regulation of metanephric S-shaped body morphogenesis
Species: Gallus gallus
Database: Gene Ontology annotations
Description: Any process that stops, prevents, or reduces the frequency, rate or extent of metanephric S-shaped body morphogenesis.
Identifier: GO:2000005
Parent terms: is a negative regulation of developmental process; is a regulation of metanephric S-shaped body morphogenesis
Regulates: negatively regulates metanephric S-shaped body morphogenesis
Aspect: biological process
Evidence codes: IEA electronic annotation

Genes annotated directly (1):
- BMP4 (bone morphogenetic protein 4): involved in, IEA
